Transcription factor: DBX1 (developing brain homeobox 1)
Species: Homo sapiens
Database: ChEA3 tissue library, all tissues
Content: genes co-expressed with the factor in samples of this tissue

Co-expressed genes (300):
OTP, SHD, TCF12, ROBO1, MED28P3, RP11-420B22.2, TAGLN3, ENC1, RP11-460N20.4, RGS16, ST18, VXN, REM2, BNIP3P40, RP11-568G11.4, RGS3, RP11-108K14.8, RP1-128M12.3, HRK, CBFA2T2, TBCA, HES6, AFAP1, KLHDC8A, DLL3,
AC110299.5, ELOCP31, MKS1, CTC-512J12.7, KIF17, PCDHB2, CCND2, DENND1B, LDAF1, AC104304.4, PBX4, RHBDL3, PRR14L, HMGB3P9, ARL4D, ZNF737, RP11-927P21.8, NKAIN4, AP000304.12, PTPRG, CDC42EP4, MYCL, HDAC9, CRYBA1, LYPD6,
ATP5PBP7, RCBTB1, INTS8, ABHD14A-ACY1, DUTP2, PAX3, ZNF460, KLHL35, GJA9, AC104057.1, FAM219B, ARMH4, DCC, SPDYE4, SMIM17, KIF4B, MAP2, RP11-1070B7.2, ACTP1, CBY3, PRKRA, DLL4, STK32A, KLC4, RP11-697H9.5,
C4orf46, MFNG, DACH1, PCDHA11, MED24, DPYSL5, APBA2, SDHAP1, ZNF880, ZNF546, RP13-685P2.8, ZNF219, RP13-210D15.8, TMEM81, GLDCP1, TUBB3, CTD-2027I19.2, MKRN3, NTSR1, NDUFS2, LPAR2, ZNF286A, RYR3, NHLH1, CHRNB4,
OLIG3, ZNF649, RP11-98J23.2, RP11-927P21.9, CORO7, ZDHHC4, RP11-318K12.3, RP11-261B23.2, FRMD4A, RP11-1415C14.3, COPS4, TRIM62, UBE2E3, USP11, JPT1, EHMT1, SERPINE3, HSFX2, AFG2A, EBF2, MED6, SALL1, ATF7IP, KATNBL1P6, CLEC18C,
CRIP2, RP11-524C21.1, KAT14, IGSF8, ZC3H12C, CILP2, FAM181A, RP11-1280N14.3, CTA-268H5.9, SLC10A4, RCN2, FSBP, TECPR1, ZNF730, RP11-849F2.7, WASHC2FP, VPS72, CHD7, YTHDF2, STOX2, C3orf49, RBMX, LYG2, ABCD4, ZNF92,
PNMA1, TFDP2, DBNDD1, MPDZ, GREB1L, IFT46, STK25, GARNL3, SINHCAF, DCAF13P1, CTD-2620I22.2, DUSP8P5, TIGD3, GNG5, ZNF346, ISYNA1, CRY2, MRRFP1, SLC37A3, CCDC137, RBM12B, PPP2R1B, GABPA, LRRTM2, VN1R76P,
ZNF606, AC078899.3, RP5-864K19.6, ELAC1, RP11-152F13.13, CTC-287O8.1, HNRNPA1P18, EPHA5, RP11-974F13.1, TLE6, PRH1-PRR4, F2R, CTD-2290P7.1, PMS2P6, RGPD2, MVB12B, RP11-1012A1.7, TIA1, TCAF1P1, SLC30A9, ATCAY, RIDA, EXOC5, WHR1, PCDHGB6,
HSDL1, SWT1, RTL8A, RPL35AP26, PSKH1, ZNF280C, PLAG1, NCAN, HSPD1P1, SCCPDH, TMEM74, PEX11A, ANAPC13, NDUFB1P2, CATSPERH, MYNN, RPL34P6, TMPRSS7, ICE2, RNF24, VPS35L, IGFBPL1, DRAXIN, GPX1P2, ZNF230,
ZBTB12, PCDHB16, NUDT10, CEP170, FDPSP4, SECISBP2, ADGRF5P1, EIF3L, OSGEPL1, NINL, SOX11, ARMCX4, HINT1P2, MRPL9, CAPRIN1, TSNARE1, MAPK7, RPL35AP31, PTPRS, RP13-228J13.5, WIPI1, TUBBP1, MINDY1, SPATC1L, RP11-760D2.7,
RFX7, PCDHA10, ZNF708, HNRNPA1P27, PPM1E, DBT, VDAC2, ACTR1A, SKIC3, DRG2, CDS2, IGDCC3, SLC71A1, RHBDL1, RP11-567G24.1, CRMP1, ZIK1, RP4-669P10.19, PUM1, PLXNA2, SIX4, MAGED4B, RP3-472M2.2, ZNF728, RP11-927P21.7,
MYH15, SLC25A53, SYF2P2, RP11-193I22.2, SEPHS1P6, SUPT20H, MAGED2, ZFP69B, PDE6D, SATL1, RP11-188C12.2, MYH10, NTMT1, NHSL1, KIAA1614, MAP1A, FSD1, HOXB4, CRY1, EIF1B, RPL35P4, ZNF620, PID1, PCDHB8, RP5-1028K7.3
